GO term: diacylglycerol-dependent, calcium-independent serine/threonine kinase activity
Species: Homo sapiens
Database: Gene Ontology annotations
Description: Catalysis of the reaction: ATP + a protein = ADP + a phosphoprotein. This reaction is activated by diacylglycerol but not by calcium.
Identifier: GO:0004699
Synonyms: calcium-independent PKC activity; novel protein kinase C activity
Parent terms: is a diacylglycerol-dependent serine/threonine kinase activity
Aspect: molecular function
Evidence codes: EXP inferred from experiment; IDA direct assay; IEA electronic annotation; ISS sequence or structural similarity; TAS traceable author statement

Genes annotated directly (8):
- PRKCD (protein kinase C delta): enables, TAS PMID:14583092; EXP PMID:18285462; TAS; ISS; 1 more
- PRKCE (protein kinase C epsilon): enables, IDA (part of xenobiotic catabolic process; part of toxin catabolic process) PMID:18556656; TAS; IEA
- PRKCH (protein kinase C eta): enables, IEA
- PRKD1 (protein kinase D1): enables, TAS; IEA
- PRKCI (protein kinase C iota): enables, ISS; IEA
- PRKD2 (protein kinase D2): enables, TAS; IEA
- PRKD3 (protein kinase D3): enables, TAS; IEA
- PRKCQ (protein kinase C theta): enables, EXP PMID:16356856; TAS; IEA
